Organism: Homo sapiens
Source: Rat Genome Database disease ontology annotations
Evidence codes: EXP inferred from experiment; IAGP association of genotype and phenotype; ISS sequence or structural similarity

Genes annotated directly (1):
- LMBR1 (limb development membrane protein 1): EXP from CTD; IAGP from ClinVar; IAGP from OMIM; 2 more

Disease: acheiropody
An osteochondrodysplasia characterized by a lack of formation of the distal extremities has material basis in mutation in the LMBR1 gene.
Identifier: DOID:0050603
Synonyms: acheiropodia; ACHP; Brazilian type acheiropody; Horn-Kolb syndrome
Parent terms: is a autosomal recessive disease; is a osteochondrodysplasia; is a Congenital Foot Deformities; is a Congenital Hand Deformities
